GO term: CD40 signaling pathway
Species: Xenopus tropicalis
Database: Gene Ontology annotations
Description: The series of molecular signals initiated by the binding of the cell surface receptor CD40 to one of its physiological ligands, and ending with the regulation of a downstream cellular process, e.g. transcription.
Identifier: GO:0023035
Synonyms: CD40 signalling pathway
Parent terms: is a cell surface receptor signaling pathway
Aspect: biological process
Evidence codes: IEA electronic annotation

Genes annotated directly (2):
- cd40 (CD40 molecule, TNF receptor superfamily member 5): acts upstream of or within, IEA
- tnfrsf11a (tumor necrosis factor receptor superfamily member 11a): acts upstream of or within, IEA
